Organism: Homo sapiens
Source: miEAA, GO Annotations indirect mature

microRNAs (36):
hsa-miR-106b-5p, hsa-miR-1226-3p, hsa-miR-1229-3p, hsa-miR-124-3p, hsa-miR-132-3p, hsa-miR-142-3p, hsa-miR-146a-5p, hsa-miR-146b-3p, hsa-miR-146b-5p, hsa-miR-149-5p, hsa-miR-155-5p, hsa-miR-17-5p, hsa-miR-192-5p, hsa-miR-193b-3p, hsa-miR-19a-3p, hsa-miR-19b-3p, hsa-miR-20a-5p, hsa-miR-20b-5p, hsa-miR-21-5p, hsa-miR-215-5p, hsa-miR-222-3p, hsa-miR-296-5p, hsa-miR-320a-3p, hsa-miR-328-3p, hsa-miR-330-5p,
hsa-miR-34a-5p, hsa-miR-423-3p, hsa-miR-519d-3p, hsa-miR-520e-3p, hsa-miR-615-3p, hsa-miR-744-5p, hsa-miR-92a-3p, hsa-miR-93-3p, hsa-miR-93-5p, hsa-miR-96-5p, hsa-miR-98-5p

microRNA set: NF-kappaB-inducing kinase activity (GO:0004704)
